Organism: Saccharomyces cerevisiae S288C
Source: Gene Ontology annotations
Aspect: molecular function
Evidence codes: IBA biological aspect of ancestor; IDA direct assay; IEA electronic annotation; IMP mutant phenotype; TAS traceable author statement

Genes annotated directly (13):
- POL3: enables, IDA PMID:1678279; IMP PMID:1678279; IDA PMID:18635534; IEA; 1 more
- MIP1: enables, IDA PMID:20601675; IEA; IBA
- REV1 (deoxycytidyl transferase): enables, IDA PMID:8751446; IEA; IBA
- RAD30: enables, IDA PMID:10601233; IDA PMID:9974380; IEA; IBA
- REV7 (Rev7p): contributes to, IDA PMID:8658138
- POL31: contributes to, TAS PMID:9745046 | enables, IDA PMID:18635534; IEA
- POL32: contributes to, TAS PMID:9745046 | enables, IDA PMID:18635534
- REV3: enables, IDA PMID:8658138; IEA; IBA
- POL4: enables, IDA PMID:8265341; IEA; IBA
- POL2: enables, IMP PMID:1537345; IDA PMID:16369485; IEA; IBA
- POL12: contributes to, IDA PMID:1704371; IDA PMID:3888995
- DPB2: contributes to, IDA PMID:12882968
- POL1: enables, IDA PMID:1704371; IDA PMID:3888995; IDA PMID:3907855; IDA (part of error-prone translesion synthesis) PMID:40928879; 2 more

Genes annotated directly: enables, IEA (46):
- YGR038C-B (gag-pol fusion protein)
- YDR365W-B (gag-pol fusion protein)
- YDR210C-D (gag-pol fusion protein)
- YLR157C-B (gag-pol fusion protein)
- YAR009C (truncated gag-pol fusion protein)
- YLR035C-A (gag-pol fusion protein)
- YGR161W-B (gag-pol fusion protein)
- YPL257W-B (gag-pol fusion protein)
- YML045W (gag-pol fusion protein)
- YPR137C-B (gag-pol fusion protein)
- YPL060C-A (gag-pol fusion protein)
- YDR098C-B (gag-pol fusion protein)
- YLR227W-B (gag-pol fusion protein)
- YFL002W-A (gag-pol fusion protein)
- YHL009W-B (gag-pol fusion protein)
- YCL019W (gag-pol fusion protein)
- YOR142W-B (gag-pol fusion protein)
- YPR158W-B (gag-pol fusion protein)
- YMR050C (gag-pol fusion protein)
- YJR027W (gag-pol fusion protein)
- YHR214C-B (gag-pol fusion protein)
- YBL005W-B (gag-pol fusion protein)
- YGR109W-B (gag-pol fusion protein)
- YDR261W-B (gag-pol fusion protein)
- YLR410W-B (gag-pol fusion protein)
- YGR161C-D (gag-pol fusion protein)
- YER138C (gag-pol fusion protein)
- YER160C (gag-pol fusion protein)
- YML039W (gag-pol fusion protein)
- YDR261C-D (gag-pol fusion protein)
- YJL113W (gag-pol fusion protein)
- YBL100W-B (gag-pol fusion protein)
- YDR316W-B (gag-pol fusion protein)
- YOR192C-B (gag-pol fusion protein)
- YNL284C-B (gag-pol fusion protein)
- YOL103W-B (gag-pol fusion protein)
- YNL054W-B (gag-pol fusion protein)
- YBR012W-B (gag-pol fusion protein)
- YOR343W-B (gag-pol fusion protein)
- YGR027W-B (gag-pol fusion protein)
- YPR158C-D (gag-pol fusion protein)
- YDR034C-D (gag-pol fusion protein)
- YMR045C (gag-pol fusion protein)
- YDR210W-B (gag-pol fusion protein)
- YJR029W (gag-pol fusion protein)
- YIL082W-A (gag-pol fusion protein)

Complexes and other annotated entities (4):
- CMG-Pol epsilon complex: enables, IDA PMID:25313033
- DNA polymerase delta complex: enables, IDA PMID:26145172
- DNA polymerase epsilon complex: enables, IDA PMID:16369485
- DNA polymerase zeta complex: enables, IDA PMID:19487673

GO term: DNA-directed DNA polymerase activity
Catalysis of the reaction: deoxynucleoside triphosphate + DNA(n) = diphosphate + DNA(n+1); DNA-template-directed extension of the 3'-end of a DNA strand by one nucleotide at a time.
Identifier: GO:0003887
Parent terms: is a DNA polymerase activity
